Structure: neural crest hindbrain
Species: Danio rerio
Database: Alliance of Genome Resources curated wild-type expression
Description: Cranial neural crest that is part of the hindbrain.
Identifier: ZFA:0007063
Synonyms: rhombencephalic neural crest
Parent terms: is a cranial neural crest
Child terms with annotated genes: mandibular neural crest (2); hyoid neural crest (4)
Aspect: zebrafish anatomy

Genes expressed here (9):
- mafba (MAF bZIP transcription factor Ba): (Segmentation:14-19 somites, RNA in situ) PMID:9425134; (Segmentation:10-13 somites, RNA in situ) PMID:9425135
- foxi1 (forkhead box i1): (Segmentation:10-13 somites, RNA in situ) PMID:12702667
- hoxb3a (homeobox B3a): (Segmentation:10-13 somites, RNA in situ) PMID:9425135; (Segmentation:20-25 somites, RNA in situ) PMID:9425135
- dlx2a (distal-less homeobox 2a): (Segmentation:10-13 somites, RNA in situ) PMID:12702667
- msx1b (muscle segment homeobox 1b): (Segmentation:5-9 somites, RNA in situ) PMID:21999883
- hoxa2b (homeobox A2b): (Segmentation:20-25 somites, RNA in situ) PMID:9425135
- hoxb2a (homeobox B2a): (Segmentation:20-25 somites, RNA in situ) PMID:9425135
- egr2b (early growth response 2b): (Segmentation:10-13 somites, RNA in situ) PMID:30080860; (Segmentation:10-13 somites, RNA in situ) PMID:12702667
- sox9b (SRY-box transcription factor 9b): (Segmentation:5-9 somites, RNA in situ) PMID:21999883

Further genes annotated to more specific terms (1):
- crestin (crestin)
